# LIPG

Organism: Homo sapiens
Source: miEAA, NPInter mature

microRNAs (13):
hsa-miR-1253 hsa-miR-1323 hsa-miR-1825 hsa-miR-27a-3p hsa-miR-31-3p hsa-miR-3128 hsa-miR-323a-3p hsa-miR-423-3p hsa-miR-4291 hsa-miR-543 hsa-miR-548o-3p hsa-miR-654-3p hsa-miR-888-3p
